Organism: Drosophila melanogaster
Source: Alliance of Genome Resources curated wild-type expression

Genes expressed here (1):
- smid (smallminded): (adult stage, in situ reporter) PMID:10512977

Structure: adult protocerebral bridge 1 glomerulus-ellipsoid body tile-nodulus 1 neuron
A small field neuron of the adult central complex with dendritic arbors in one protocerebral bridge (PB) glomerulus (excluding glomerulus 1), axonal terminals in an ellipsoid body tile, and axonal terminals in nodulus 1 in the opposite hemisphere to the PB innervation (Lin et al., 2013; Wolff et al., 2015). Its soma is close to the PB glomerulus it innervates (Wolff et al., 2015). It develops from one of the four central complex neuroblasts (Sullivan et al., 2019).
Identifier: FBbt:00003646
Synonyms: CX-SFN (pb-eb-no); P-EN neuron; PB 1-glomerulus neuron>EBP-NoL1; PB 1-glomerulus neuron>EBP-NoR1; PB-EB-NO neuron; pb-eb-no neuron
Parent terms: is a supraesophageal ganglion neuron; is a small field neuron of the central complex; is a anterior ectoderm derivative; is a intrinsic neuron of the central complex; is a input/output neuron
